# glycosylceramide catabolic process

Organism: Sus scrofa
Source: Gene Ontology annotations
Aspect: biological process
Evidence codes: IBA biological aspect of ancestor

The chemical reactions and pathways resulting in the breakdown of glycosylceramides, any compound formed by the replacement of the glycosidic hydroxyl group of a cyclic form of a monosaccharide (or derivative) by a ceramide group.

Genes annotated directly (1):
- GBA3 (glucosylceramidase beta 3): involved in, IBA

Further genes annotated to more specific terms (3):
- GBA2 (glucosylceramidase beta 2)
- GBA1 (glucosylceramidase beta 1)
- GALC (galactosylceramidase)

Identifier: GO:0046477
Synonyms: glycosylceramide breakdown; glycosylceramide catabolism; glycosylceramide degradation
Parent terms: is a glycosylceramide metabolic process; is a glycosphingolipid catabolic process; is a ceramide catabolic process
Child terms with annotated genes: glucosylceramide catabolic process (2); galactosylceramide catabolic process (1)
